Organism: Danio rerio
Source: Alliance of Genome Resources curated wild-type expression
Aspect: zebrafish anatomy

Genes expressed here (4):
- snai1b (snail family zinc finger 1b): (Segmentation:5-9 somites, RNA in situ) PMID:24747731
- elavl3 (ELAV like RNA binding protein 3): (Segmentation:1-4 somites, RNA in situ) PMID:10457007
- cers1 (ceramide synthase 1): (Segmentation:14-19 somites, RNA in situ) PMID:23203913
- neurod4 (neuronal differentiation 4): (Segmentation:1-4 somites, RNA in situ) PMID:15716337

Structure: trigeminal neural crest
Cranial neural crest which gives rise to the trigeminal ganglion.
Identifier: ZFA:0000080
Parent terms: is a cranial neural crest
